microRNA set: neurotrophin binding (GO:0043121)
Species: Mus musculus
Database: miEAA, GO Annotations indirect mature

microRNAs (28):
mmu-miR-124-5p, mmu-miR-149-5p, mmu-miR-181a-5p, mmu-miR-1968-5p, mmu-miR-204-5p, mmu-miR-218-5p, mmu-miR-223-3p, mmu-miR-3102-5p, mmu-miR-324-3p, mmu-miR-340-5p, mmu-miR-343, mmu-miR-344d-3p, mmu-miR-344e-3p, mmu-miR-3473c, mmu-miR-410-3p, mmu-miR-466d-5p, mmu-miR-466f-3p, mmu-miR-466i-5p, mmu-miR-466k, mmu-miR-466l-3p, mmu-miR-466l-5p, mmu-miR-466q, mmu-miR-467f, mmu-miR-669c-3p, mmu-miR-6902-3p,
mmu-miR-7008-3p, mmu-miR-7026-3p, mmu-miR-7b-5p
